severe combined immunodeficiency, autosomal recessive, T cell-negative, B cell-negative, NK cell-negative, due to adenosine deaminase deficiency
Homo sapiens, GenCC gene-disease validity submissions

Identifier: MONDO:0007064

Genes (1):
- ADA (adenosine deaminase): definitive (autosomal recessive, ClinGen) PMID:627115 PMID:3475710; strong (autosomal recessive, Labcorp Genetics (formerly Invitae)) PMID:21664875 PMID:26255240; definitive (autosomal recessive, Myriad Women's Health); supportive (autosomal recessive, Orphanet); 3 more
